TINAGL1 (Homo sapiens): relations recorded in MSigDB transcription factor motif sets

TINAGL1 has its expression controlled by BACH2; JUN; MAZ; NFE2; REPIN1; SMAD1; SP1; STAT5A; TEAD1; TFDP1.